GO term: protein stabilization
Species: Pseudomonas aeruginosa PAO1
Database: Gene Ontology annotations
Description: Any process involved in maintaining the structure and integrity of a protein and preventing it from degradation or aggregation.
Identifier: GO:0050821
Synonyms: positive regulation of protein stability; protein stabilisation
Parent terms: is a regulation of protein stability
Aspect: biological process
Evidence codes: IBA biological aspect of ancestor; IEA electronic annotation

Genes annotated directly (2):
- PA3647 (hypothetical protein): involved in, IBA
- surA (chaperone SurA): involved in, IEA
